GO term: Rab GDP-dissociation inhibitor activity
Species: Xenopus tropicalis
Database: Gene Ontology annotations
Description: Prevents the dissociation of GDP from the small GTPase Rab, thereby preventing GTP from binding.
Identifier: GO:0005093
Parent terms: is a GDP-dissociation inhibitor activity
Aspect: molecular function
Evidence codes: IBA biological aspect of ancestor; IEA electronic annotation

Genes annotated directly (3):
- LOC101730580 (rab GDP dissociation inhibitor beta): enables, IEA; IBA
- gdi1 (GDP dissociation inhibitor 1): enables, IEA; IBA
- gdi2 (GDP dissociation inhibitor 2): enables, IEA; IBA
